Organism: Homo sapiens
Source: Harmonizome dataset GeneRIF Biological Term Annotations
Set type: biological term
Association: gene-biological term associations from literature-supported statements describing functions of genes
Measurement: association by literature curation

Genes (10):
- AKT1 (AKT serine/threonine kinase 1)
- HGF (hepatocyte growth factor)
- INPPL1 (inositol polyphosphate phosphatase like 1)
- MAPK1 (mitogen-activated protein kinase 1)
- MAPK3 (mitogen-activated protein kinase 3)
- MET (MET proto-oncogene, receptor tyrosine kinase)
- MYO5B (myosin VB)
- NOS2 (nitric oxide synthase 2)
- PAK1 (p21 (RAC1) activated kinase 1)
- VHL (von Hippel-Lindau tumor suppressor)

Set: hgfstimulated
